Disease: developmental and epileptic encephalopathy 118
Species: Drosophila melanogaster
Database: Alliance of Genome Resources disease annotations
Description: A developmental and epileptic encephalopathy that is characterized by early-onset refractory epilepsy, severe global developmental delay usually with absent speech, hypotonia evolving to spastic quadriparesis, nystagmus, cortical visual impairment, and hematologic abnormalities that has material basis in heterozygous mutation in the TMEM63B gene on chromosome 6p21.
Identifier: DOID:0061176
Parent terms: is a autosomal dominant disease; is a developmental and epileptic encephalopathy
Evidence codes: IEA electronic annotation

Associated genes (1):
- Tmem63 (Transmembrane protein 63): implicated via orthology, IEA based on TMEM63B (Hsa)
